NCI-H446
Homo sapiens, Harmonizome dataset COSMIC Cell Line Gene CNV Profiles

disease: carcinoma; small cell lung cancer (lung primary) (Cell Line Ontology, CLO_0008088)

Set type: cell line
Association: gene-cell line associations by copy number variation of gene across cell lines
Measurement: copy number variation by microarray

High copy number (12):
MTDH, LY6H, TRHR, LRATD2, NFIB, LINC00583, ZDHHC21, PCAT1, CCAT1, POU5F1B, MIR1204, PVT1

Low copy number (3):
- ZNF705A (zinc finger protein 705A)
- FAM66A (family with sequence similarity 66 member A)
- LOC649352 (ubiquitin carboxyl-terminal hydrolase 17-like protein 2-like)
